Organism: Homo sapiens
Source: miEAA, miRTarBase mature

microRNAs (91):
- hsa-miR-101-3p
- hsa-miR-122-5p
- hsa-miR-1227-5p
- hsa-miR-1233-5p
- hsa-miR-124-3p
- hsa-miR-1252-3p
- hsa-miR-125a-3p
- hsa-miR-128-1-5p
- hsa-miR-128-2-5p
- hsa-miR-1304-3p
- hsa-miR-133a-5p
- hsa-miR-133b
- hsa-miR-146a-5p
- hsa-miR-146b-5p
- hsa-miR-155-5p
- hsa-miR-185-5p
- hsa-miR-200b-3p
- hsa-miR-200b-5p
- hsa-miR-200c-3p
- hsa-miR-2054
- hsa-miR-218-5p
- hsa-miR-221-3p
- hsa-miR-2278
- hsa-miR-2467-3p
- hsa-miR-31-3p
- hsa-miR-31-5p
- hsa-miR-3183
- hsa-miR-3187-3p
- hsa-miR-320c
- hsa-miR-331-5p
- hsa-miR-340-5p
- hsa-miR-3613-3p
- hsa-miR-3646
- hsa-miR-3678-3p
- hsa-miR-375-3p
- hsa-miR-3934-5p
- hsa-miR-3936
- hsa-miR-4446-3p
- hsa-miR-4456
- hsa-miR-4517
- hsa-miR-4519
- hsa-miR-4520-2-3p
- hsa-miR-4520-3p
- hsa-miR-4529-5p
- hsa-miR-4640-5p
- hsa-miR-4675
- hsa-miR-4687-3p
- hsa-miR-4721
- hsa-miR-4722-5p
- hsa-miR-4723-3p
- hsa-miR-4725-5p
- hsa-miR-4726-5p
- hsa-miR-4741
- hsa-miR-4753-5p
- hsa-miR-4779
- hsa-miR-483-3p
- hsa-miR-483-5p
- hsa-miR-490-3p
- hsa-miR-504-3p
- hsa-miR-504-5p
- hsa-miR-541-3p
- hsa-miR-548ac
- hsa-miR-548bb-3p
- hsa-miR-548d-3p
- hsa-miR-548h-3p
- hsa-miR-548z
- hsa-miR-5583-3p
- hsa-miR-577
- hsa-miR-592
- hsa-miR-597-5p
- hsa-miR-607
- hsa-miR-6499-3p
- hsa-miR-6508-3p
- hsa-miR-6509-5p
- hsa-miR-654-5p
- hsa-miR-6733-3p
- hsa-miR-6762-5p
- hsa-miR-6768-3p
- hsa-miR-6769a-5p
- hsa-miR-6769b-3p
- hsa-miR-6769b-5p
- hsa-miR-6778-5p
- hsa-miR-6800-3p
- hsa-miR-6816-3p
- hsa-miR-6845-5p
- hsa-miR-6847-5p
- hsa-miR-6877-5p
- hsa-miR-6881-5p
- hsa-miR-7110-3p
- hsa-miR-764
- hsa-miR-92a-2-5p

microRNA set: RHOA
